Factor: Smarca2 (SWI/SNF related BAF chromatin remodeling complex subunit ATPase 2)
Species: Mus musculus
Database: ChIP-Atlas target genes
Method: ChIP-seq peaks within 5 kb of the transcription start site, averaged over public experiments; at most 1,000 genes are listed

Genes ranked by mean peak score (1000):
9930111J21Rik2, 9930111J21Rik1, Ifi204, Frs2, Rtkn2, Prss56, Lims1, Syne1, Rab32, Slc17a8, Akr1c14, Coa3, Cntd1, Krtap1-5, Krtap1-4, Dot1l, Rgs20, Tm4sf1, Dusp28, Ankmy1, Tmcc3, Efcab5, Spag9, Slc30a4, Lamb3,
Cfh, Lyplal1, Cavin1, Ptprb, Cnih3, Sgms1, Ly6c1, Itgb3, Syne3, Prrx2, Foxn1, Krtap2-20, Garin1b, Ift54, Desi2, Sh3rf3, Aox1, Mmp28, Tulp4, Hrob, Gm29733, Kpna1, Krtap2-4, Krtap2-21, Il20ra,
Nudt13, Mpp4, Adamtsl4, Ccl5, Emp1, Ifi211, Dnai2, Gipc2, Mfn2, Lima1, Utrn, Tyk2, Capn2, Tnk2, Ptx3, Epyc, Map3k19, Angpt1, Plec, Ghr, Gm4861, Xrcc5, Glt8d2, Fcrlb, Synpo,
Dapk3, Myof, Herc3, Il1r1, Rars1, Fstl1, Rpl7, Rdh10, Mettl21a, Sgcd, Spns2, Ccdc80, Omd, Fam50b, Serpinb1a, Thy1, Trpm6, Mideas, Il31ra, Ank1, Pgpep1l, Limk2, Elmo1, Tmem174, Slc6a7,
Ptp4a1, Cd9, Stambpl1, Rtn4, Cux1, Galnt9, Ubb, Il1rl1, Fgf7, Cldn18, Krt13, Nuf2, Loxl4, Per1, Rxfp3, Id2, Tbce, Rasgrf1, Bdnf, Spire2, Krt80, Lgals3, Cldn34d, Serpinb1c, Man2a2,
Rgs2, Spart, Vmn1r60, Cyp1b1, Nyx, Polm, Nme1, Jmjd1c, Fmn1, Vmn1r61, Tnfaip3, Hacl2, Rbm25, Ankrd40, Rab23, Prkar2b, Cltc, Anln, Matcap2, Tmod3, Eps8, Atp13a3, Slc35e4, Cavin4, Slco1a5,
Or10aa3, Samd4, Fam107b, Sbno2, Dhrs9, Sertad2, Nfib, Tex14, Per2, Osbpl9, Rhox3a, Rhox2a, Tekt3, Gas7, Or9s13, Tmem100, C1qtnf1, Lclat1, Bdkrb1, Zfp672, Sh3bp5l, Paqr8, Jup, Atg10, Spata45,
Flvcr1, Evi2a, Evi2, Arhgap18, Sh3pxd2b, S100a3, S100a2, Gulp1, Rcan1, Bmper, Plekhh2, Slit3, Nrbf2, Cxcl5, Trpm3, Hspa4l, Prss22, Krtap4-22, Wdr35, Gucy2g, Creb5, Syk, Rhox2f, Ska2, Prr11,
Krtap1-3, Nr1h4, Col5a3, Sun1, Adipor2, Arid5a, Rab7b, Gpc6, Cenpu, Txnrd1, Eif4g3, Ifi203, Ltbp2, Krtap9-21, Ncald, Sh3bp4, Apol7a, Avpi1, Farp1, Casp14, Stat3, Pik3ip1, Nfatc2, Ubald2, Ccdc181,
Krtap3-2, Lox, Kif21b, Rhox2c, Anxa1, Sspn, Frat2, Snx9, Styxl2, Angptl4, Calcoco2, Pcnx4, Rara, Trib1, Gm5431, Tcf3, Masp1, Cuedc1, Cep68, Ccl9, Adamts14, Pkm, Ptgs2, Krtap3-3, Sh2d1b1,
Id3, Elk3, Krtap4-25, Cables1, Fkbpl, Podxl2, Ifi205, Akap6, P2ry10b, Dusp6, Ccl2, Pax8, Gstp2, Baalc, Cav1, Usp44, Npas4, Lmbrd1, Itgb2, Fosl1, Arhgef33, Brox, Aida, Mrln, Gtf3c6,
Pmaip1, P4ha3, Slc15a3, Sde2, Ptges, H3c3, Zfp821, Ist1, Abcb6, Pmp22, Smad6, Erlin2, Fhl2, Col6a1, Tcf21, Dock8, Usp2, Hjurp, A730008H23Rik, Vamp4, Aqp1, Csrp2, Etv1, Dclk1, Tnn,
Gtf2a1, Nr1d1, Shc2, Mid1, Cirbp, Smtnl1, Blnk, Fyb1, Six4, Nprl3, Urgcp, Atl3, Col1a2, Polg2, Gpr84, Arhgap24, Card19, Tmbim4, Gpr176, Ets1, Gsg1, Helt, Apcdd1, Serpinb8, Lrrfip2,
Crybg1, Stmp1, Rasl10a, Gas2l1, Palld, Erich3, Dmp1, Asb5, Smim3, Zfp367, Arid3b, Coro6, Cyb561, Btbd19, Apon, Znrf3, Brd7, Nfat5, Thbs1, Tcam1, Smarcd2, Zbtb10, Nckap5, Lrp1, Ap4e1,
Comt, Serpinb9b, Ccn2, Necap1, Rps26, Psmd3, Aldh3b1, Sertad4, Myo5c, Macrod1, Pamr1, Slc7a1, Fam169b, Il15, Poldip3, 4933402D24Rik, Dlc1, Dennd1b, Tlr2, Selp, Prim2, Dpt, Metrnl, Apol9a, Ly6f,
Golga7b, Stk11ip, Ankrd55, Txlnb, Rnf150, Oga, Msln, Clcf1, Sfrp4, Plekhf1, Itgb7, Kpnb1, Ifrd1, Tbc1d30, Gm829, Disp1, Cfap45, Hoxa2, Hoxa1, Vmn1r43, Arid4a, Anxa2, Rbfox2, Pde4b, Klhl30,
Spink13, Krt19, Spred2, Kbtbd11, Tnfaip6, Cp, Mlh3, Nt5dc3, H2bc6, H1f4, Cyth1, Tfip11, Csf2rb2, Reep3, Drap1, AI837181, Itga2b, Tnfsf15, Calhm5, Tlr4, Slc67a2, Asap1, Scx, Prkag1, F2r,
Vmn1r210, Cst6, Nudt14, Msantd3, Slc26a7, Daam1, Angpt4, Rpl27, H3c2, H2ac4, Cacul1, Zc3h10, Rpl41, Ppl, Ccl8, Slc44a2, Exoc5, Ap5m1, Ap5b1, Cbx2, Abca8b, Cald1, Ndrg1, Ces1g, Col6a3,
Nptn, Actr3, Tle6, Ogn, Traf3ip2, Oxsm, Slc7a2, Tbl1x, Nfil3, Rhbdf2, Atad2, Stk40, Amotl2, Dock3, Taf12, Agap1, Spa17, Siae, Spty2d1, Ppp2r2a, Echs1, Amn1, Bnip5, Cdc42ep1, Lpin1,
Ube2f, Zfp287, Cyp19a1, Glce, Bckdhb, Osmr, Gal3st1, Dhx8, Nr4a1, Gcnt2, Trim16, Adarb1, Hspa9, Atp11a, Slc14a1, Tspan31, Agap2, Slc25a45, Frmd8, Ascl3, Cdh10, Ankrd48, Ahnak2, Rybp, Csrp1,
Gjb4, Rmnd1, Dcph1, Nfyb, Six6, Nuak1, Tle5, S100a11, Ttc7b, Rhox2e, Atf6, Alyref2, Arhgap28, Ipcef1, Cast, Myl12b, Myl12a, Kdm6b, Dgkd, Wdr36, Pacsin2, Klf6, Or10aa1, Clec2d, Vti1b,
Sulf1, Mtf2, Slc25a29, Rsad1, Macc1, Fbln2, Tnfsf18, Cavin2, Hdac7, Elk4, Enah, Wdr81, Rhoq, Apol9b, Lsp1, Pitpnc1, Mtmr4, Arid5b, Mrgbp, Rrm2, Mndal, Aebp1, Htatip2, Sugct, Fam180a,
Mpv17l, Klhl33, Pcbp2, Ints10, Tmpo, Flrt2, Tmem107, Sgk1, Frmd6, Fancg, Gtsf1, Dhx16, Siral2, Ndufs7, Cops8, Rtkn, Tk1, Ccn4, Afmid, Clip1, Denr, Gjb5, Calcoco1, Irak3, Fmnl3,
Asxl2, Adamts16, Tnni3k, Cd47, Ndst1, Csnk1g2, Gm973, Clec14a, Fzd7, Tspo, Epdr1, Hexim2, Azin1, Has2, Fam149b, Ecd, Vegfd, Ube2g2, Lifr, Prl2c2, Tagln2, Rhox2b, Loxl1, Ch25h, Cipc,
Zfp623, Tmem205, Cnksr3, Ccdc159, Pate1, Arhgap8, Cabcoco1, Dnah6, Eya1, Upp2, Acvr1, Abhd11, Ncor2, Hmgcll1, Ablim1, Htra4, Tank, Slc22a2, Ezh1, Rpusd2, Ccdc32, Ric1, Anxa11, Irf2bp2, Sacs,
Clcn3, Sqstm1, Krt26, Laptm4a, Apbb1ip, Lactb2, Hp1bp3, Ubc, Prss46, Soat2, Igfbp6, Fam110b, Cmklr1, Cd5, Bach1, Abcg8, Abcg5, Taco1, Prl2c4, Prl2c3, Rhobtb3, Rnase10, Fut10, Trappc9, Fgl1,
Otulinl, Mplkip, Atxn1, Fbln5, Ptpn14, C130050O18Rik, Rbks, Micall1, Babam2, Sdc4, Ier3, Gpaa1, Flot1, Exosc4, Srxn1, Rhbdl2, Noct, H2bc3, Susd6, Lpar3, Wwox, Sh3gl1, Chaf1a, Osr2, Ahnak,
Med23, Lrrfip1, Pdss2, Hoxc4, Kansl2, Ngef, Neu2, Akap7, Gas2, Tmem95, Kctd11, Bahcc1, Slc25a21, Txn1, 1110002E22Rik, Ctdsp1, Dennd1a, Cflar, Tigit, Pim1, Rpl3, 4933405O20Rik, Tgfbi, P2rx6, Meikin,
Lrrc74b, Gmfb, Tas2r143, Nupr1, Htra2, Dqx1, Arhgap42, Ltbp1, Sec62, Ly6a, Adcy6, AU018091, Cyp8b1, Slc25a24, Cfap20, Cobl, B3gnt7, Zzef1, Sgms2, H3f3b, Cyb5d2, Cic, Rdm1, Epha10, Col12a1,
Atp6v0c, Amdhd2, Tcp10b, U2surp, Ppia, Fadd, P4hb, Dph5, Wnt10b, Prlhr, Fads3, Prpf39, Ppp2ca, Mrpl21, Lamc1, Ighmbp2, Plek, Kat2b, Tbc1d23, Dab2, Pigm, Itga5, Spag7, Ppfibp1, Itgbl1,
S100a5, S100a4, Kri1, Cdkn2d, Arl14ep, Hmox1, Mindy2, Gjb3, Rspo2, Parvb, Mgst3, 2300009A05Rik, Dact1, Srr, Smg6, Elfn2, Gpr39, Ttc32, Eapp, Rictor, Zfp316, Cutc, Cox15, Tubb5, Slpi,
Mdc1, Prss44, Stx16, Plcl2, Rasgrp3, Mrpl12, Vta1, Lin52, Capn8, Aldh6a1, Pgd, Slc45a4, Sfr1, Slc25a32, Fth1, Dcaf13, Hs6st1, Bltp2, Eps15, Dohh, Usp36, Ap3m2, Sh3glb1, Il25, Efs,
Rin1, Nr1d2, Capza2, Agfg1, H4c18, H2bc24, H2bc23, H2ac24, H2ac23, Ppp1r15b, Id1, Flacc1, Slc35d3, Timm10, Med6, Cxcl17, Ralb, Hexim1, Cbx1, Lgals1, Sec63, Hook2, Dpy19l4, Nopchap1, Ntn4,
Il33, H4c6, H1f3, Eya2, Foxc1, Phlda3, Lax1, Bzw1, Insig2, Stx11, Mmp11, Chchd10, Ccdc88a, Usp43, Rnh1, Nr4a2, Eif3d, Aatk, Limch1, Chid1, Ccdc6, Snrnp35, Rilpl2, Tob2, Glipr1,
Rasa3, Nxn, Kdsr, Dcaf12, Tnrc6a, Mthfd1l, Lamb2, Or2y12, Tafa2, H1f8, Cttnbp2nl, Wdr75, Sorbs3, Rab3gap2, Cox20, Zfp365, Slc9a1, Scml4, Mbd6, H4f16, H2aj, Epha1, Ddit3, Tnc, Zfp41,
Tmprss11f, Them7, Fam135a, Ftl1, Elfn1, Pknox2, Pes1, Itprip, Dnttip1, Tef, Stk32b, Pja2, Prkag3, Hhipl1, Cav2, Fam124a, Ccl4, Otogl, Raet1e, Raet1c, Raet1b, Uqcrq, Ttc41, Pthlh, Gdf9,
Abr, Slc16a11, Ppp1r3c, Hoxc5, Deptor, Sez6, Rangap1, Ranbp3l, Ldlrad3, Rnf217, Slc25a39, Atrnl1, Rad18, Wnt7b, Atf3, Pou2af1, Mis18bp1, Skic3, Ptprj, Cdt1, Arsk, Pdpk1, Nol11, Anxa4, Snf8,
Havcr2, Rbp4, Lipt1, Dnah12, Tmem131, Gpam, Pan2, Il23a, Stmn2, Foxp1, Wdfy2, Tle4, Sumf1, Gfap, Ddx20, Ddit4, Cd93, Nfe2l1, Snrpd3, Gucd1, Col1a1, Podnl1, Cdk5rap3, Ccl20, Raf1,
Ergic3, 6430550D23Rik, Gm14137, Rrp1, Cobll1, Vim, Pkhd1, Nudt4, Wsb1, Hoxb9, Pak1, Mtmr3, Zfp36l1, Zfp386, Nme8, Dtnbp1, Bhlhe40, Neil2, Vill, Ccl7, Smpdl3a, Blmh, Kctd5, Qki, Lgals2,
Ralgds, Dlx2, Slc39a3, Slc39a13, Mxi1, Ccdc152, Ssbp3, Mylk2, Slc26a4, Fos, Rpl22, Fscn1, Mat2b, Zfp609, Zbtb40, Snrpc, Cnih1, Cdk20, Tspyl1, Bmp2k, Rmi2, Zfp703, Rhbdf1, Mpg, Gzmb
